hexose catabolic process
Arabidopsis thaliana, Gene Ontology annotations

The chemical reactions and pathways resulting in the breakdown of hexose, any monosaccharide with a chain of six carbon atoms in the molecule.

Identifier: GO:0019320
Synonyms: hexose breakdown; hexose catabolism; hexose degradation
Parent terms: is a hexose metabolic process; is a monosaccharide catabolic process
Child terms with annotated genes: glucose catabolic process (6); galactose catabolic process (22); L-fucose catabolic process (1)
Aspect: biological process
Evidence codes: IDA direct assay

Genes annotated directly (1):
- HXK1 (hexokinase 1): acts upstream of or within, IDA PMID:10402427

Further genes annotated to more specific terms (29):
AT1G22170, AT2G04060, AT2G16730, AT3G01260, AT3G17940, AT3G47800, AT4G20860, AT5G15140, AT5G44360, BGAL1, BGAL10, BGAL11, BGAL12, BGAL14, BGAL15, BGAL16, BGAL17, BGAL2, BGAL3, BGAL4, BGAL5, BGAL7, BGAL8, BGAL9, FUT11,
iPGAM1, iPGAM2, MUM2, PGM
